Compounds and their targets, DrugCentral
Organism: Salmonella typhi

brodimoprim: Dihydrofolate reductase (folA; pKi 8.18; enzyme)
chloramphenicol: Chloramphenicol acetyltransferase (cat; pKd 4.89; enzyme)
cloxacillin: Beta-lactamase TEM (bla; pKi 4.89; enzyme)
sulbactam: Beta-lactamase TEM (bla; pKi 6.1; enzyme)
tetroxoprim: Dihydrofolate reductase (folA; pKi 8.35; enzyme)
trimethoprim: Dihydrofolate reductase (folA; pKi 8.08; enzyme)
